Organism: Sus scrofa
Source: miEAA, miRBase Seed family mature

microRNAs (1):
- ssc-miR-9839-5p

microRNA set: CAUGAUU
